Organism: Homo sapiens
Source: Harmonizome dataset HMDB Metabolites of Enzymes
Set type: metabolite
Association: protein-metabolite associations by manual literature curation
Measurement: association by literature curation

Genes (34):
APOA1, APOA4, APOA5, APOB, APOC3, APOE, CD36, CEL, CES1, CETP, CPT1A, CPT1B, CPT2, DGAT1, DGAT2, LIPA, LIPC, LIPE, LIPF, LIPG, LPL, MGLL, MOGAT1, MOGAT2, MOGAT3,
MTTP, P4HB, PLB1, PNLIP, PNLIPRP1, PNLIPRP2, PNPLA3, PNPLA4, SLC27A1

Gene set: TG(20:5(5Z,8Z,11Z,14Z,17Z)/20:4(8Z,11Z,14Z,17Z)/o-18:0)
Link: http://www.hmdb.ca/metabolites/HMDB55788
